Organism: Homo sapiens
Source: ChEA3 tissue library, fibroblast
Content: genes co-expressed with the factor in samples of this tissue

Co-expressed genes (300):
ADRB1, MIR9-1HG, FAM110D, PPIAL4G, NOVA1, FOXB1, CTD-2062F14.2, MSX1, ZNF688, OPRK1, AC004386.4, ATP8A2, ADAMTS18, KB-1980E6.2, SLC25A48, TBR1, RP11-350G24.2, GCM1, DOK2, ALG14, CCDC170, RND1, RIPPLY3, CELF5, LMO3,
EMCN, CDKL1, AC008686.1, ADPRHL1, RP5-928E24.4, CRB1, ZNF66, AFMID, PPIE, LILRA5, CD3G, RP11-628J14.1, RPS3AP46, PAX6, CCNDBP1, HINT3, ASGR1, ABC7-42418200C9.1, POU2F3, NIFKP4, LGI1, SFI1, ZNF285, AICDA, AC083899.1,
SLITRK2, PSD4, CCL16, RP1-296G17.3, GRIA4, MPZL3, ETV3, SIX3, TNIP3, AC002429.5, MOBP, TCEANC, PPIL6, DNAJB5P1, OR8B5P, STAR, GAN, FUT2, EMX2, SHISA9, IL1RAPL1, SCLY, GSTO2, RHD, C6orf132,
DCAKD, IFNL3P1, CICP27, PEAK3, GPR35, AC074141.3, SLC16A10, SYT12, FAR2P1, RND2, SLC26A4, KLRK1, MAPKBP1, GPLD1, AMER3, CELF4, GNPTAB, CFAP157, TRMT9B, BCL10, TLCD2, MAS1, RP11-329N22.2, TMEM41A, TMPRSS11B,
DPP6, ARK2C, RP11-503N18.5, NTNG2, MTHFD2P1, MDGA2, MYH7B, SERAC1, KLF15, PPP1R9A, SIAE, ICA1L, BLTP3A, ZNF284, TEDDM1, KCNMB4, SKIDA1, ELAVL3, SCUBE1, FBXO48, DLX6, POM121L9P, DAW1, FKBP9P1, LYPD4,
SRGAP2B, ELAPOR1, H2BC26, SLC5A5, ITGAX, ZNF578, MEIOC, USF1, NOVA2, MICA, PAK5, HS3ST2, TTI2, KRTAP4-16, DSTNP1, PCBD2, ERLIN2, RPS6P21, GDF7, SLC15A1, ZNF414, RBBP8P1, NPFFR1, USP27X, ANKRD13D,
RASA4B, ST8SIA1, NUGGC, SENP2, MS4A2, RP11-638L3.4, RP1-34L19.1, ERBB4, DNAL1, TSPAN10, SLC24A4, CACNA1E, BPNT1, ZSWIM1, DOCK8, NDRG2, UCN3, CNR2, PCDHGB6, SAMD12, STK31, HS3ST3B1, CCNC, MON1B, ICA1,
IRF4, TMEM107, HTATSF1P1, OR7E148P, ZNF3, FOXI2, RP11-252A24.2, ZBTB25, SUZ12P1, XYLT2, GAD2, RP11-350E12.5, PCDHB1, NFATC3, DCP1A, MS4A10, FAM76A, FIS1, NOS1AP, C16orf54, EFCAB12, AQR, ZNF320, SULT1A1, RP11-333E13.4,
PGBD4, AC092638.2, ANKRD34A, SULT1C2, ANKRD62, ZNF333, ANKS4B, AFF2, RPLP0P2, HIF3A, ZFR2, EFR3B, ANO5, PCDH17, TRIM72, SP110, RPS6KA6, GDPGP1, HOOK2, GTF2IRD2, AGBL2, FMR1, FOXP2, EYA1, EMP2,
YEATS2, PTGIR, HMGN1P14, AC004019.10, RREB1, NPAS3, KIF3B, ODAD1, ZNF268, SCRG1, CTC-479C5.12, ONECUT2, KXD1, MARCKSL1P2, GPR157, METTL16, FANCD2, KCNMB1, AC098614.2, ZNF286B, AC091493.1, SAMD3, DGAT2, ZNF652, KHDRBS2,
RAB37, ZNF891, LRRC4C, ZC3H4, JAKMIP2, TIPE1, PXYLP1, DPP9, SACK1H, LMOD2, ADGRF1, LRRC37A, IL5RA, MIGA1, RAB12, SPMIP5, GPATCH2, SLC29A4, MAFA, PTCH1, FGF18, MATCAP2, RSRC1, NDUFB1, SYCP3,
UBE3D, NOL4, TFAP4, PGPEP1, HAUS5, TMEM120B, FBXL17, LAIR1, BROX, UBTFL11, NCKAP1L, AP1S3, KDM3B, TSPAN32, ADNP, H2BC3, PROSER3, PM20D2, HS3ST4, H2AC7, H4C13, NKAP, SLC25A16, ZNF781, OAZ3

Transcription factor: HNF1B (HNF1 homeobox B)
